Transcription factor: TIGD3 (tigger transposable element derived 3)
Species: Homo sapiens
Database: ChEA3 tissue library, prostate
Content: genes co-expressed with the factor in samples of this tissue

Co-expressed genes (300):
AC007325.4, LAGE3, CDKN2D, ZNHIT2, DGCR6L, RPA1, ECHS1, EID2, SWI5, HMBS, PDXP, ETV2, C19orf73, PARD6A, HINT2, PSMD3, EMC6, RPP25L, TAF6L, R3HCC1, JPT1, CBX8, STK32C, NT5C3B, GSS,
MPDU1, GLTPD2, PRPSAP2, SURF1, SAC3D1, YWHAE, SLC25A11, TST, CLDN23, PIGS, FAM174C, SLC39A3, TMEM106C, TBCB, DDX28, OXLD1, SDHAF1, ENDOG, ERAL1, SCAND1, GCHFR, PCCB, SNRNP25, PRDM12, FXR2,
THAP8, MRPL12, EEF1G, HDHD5, ATP5F1B, GARIN5A, MAGEF1, PNMA6B, CDK5, RP11-266L9.4, HNRNPL, ACADS, PIERCE1, PODXL2, MTFR1, NSMCE3, DOLK, MEPCE, WRAP53, SIRT6, ADCK2, DOLPP1, CHMP7, GET1, GLE1,
BORCS6, THAP10, PNMA6A, COX8A, EID1, RCC1L, XRCC6, C11orf98, RPL27, UQCR11, SEPHS1, UBE2S, MOSPD3, NIPSNAP1, TEDC2, MEX3B, DIRAS1, EIF4H, ECH1, ZNF511, ABHD8, VMO1, GALR2, MIF, USP5,
SENP3, PRDX2, MRM3, ARL6IP1, ESRRA, MRPL49, TSFM, SLC25A1, ELAVL1, CCNE1, NDUFA8, RPS2P5, RILP, RPL8, NAXE, ODAD3, TIMELESS, YIF1B, INTS5, ATP5MF-PTCD1, SRSF9, MDH2, TPI1P2, ARF5, RGS9BP,
UNC45A, RPS2, SHBG, CCDC87, MAGEA6, ADAM11, MAGEA3, GSR, FN3KRP, PRPS1, AF131216.1, CDPF1, GJD3, KLHDC3, SMARCD2, SHMT1, PEX19, THEM6, DPCD, RNF208, PRDX3, ZNF232, TMEM203, NKIRAS2, TXNL4A,
CDK2AP2P2, CKB, DLL3, SSNA1, ANTKMT, HSDL1, PRR7, PAFAH1B3, MRPL38, RNF113A, AFG3L2, SLC25A10, PEX39, NDUFAF8, GHITM, STUB1, AHCY, RPL7A, CLPP, NDUFV1, C17orf100, TTLL12, AIFM1, CSAG1, CDK5R1,
PTGES2, RPL19, RUVBL1, TRIM28, KCTD17, NUDT16L1, NELFCD, APEX1, TSSK6, RTN3, TRAF4, SMG8, HSD17B1P1, RPL4, NAGA, GID8, COX6A1, CRB3, ZNF837, ARPC1A, COX5A, RP11-80H5.5, POLDIP2, HSD17B10, TPI1,
PEX16, AIMP2, ZNF287, ZMYND19, UBL7, CFAP119, TMX2, EEFSEC, CLDND2, DCAF12, CBX3, C19orf81, SPATA2L, TMEM187, RSPH14, GLOD4, CBX2, AP1M2, ARPIN-AP3S2, FKBPL, XAGE1A, ACOT1, CCT2, BSG, RP5-1028K7.3,
RPL6, ARID3C, HOXC13, GANAB, CYREN, MKS1, EIF4A1, PFKM, TP53TG3, FKBP3, PYCR1, TPRN, HMCES, PDF, PHYH, RP11-71B7.1, FAM89B, SMIM45, MRPL45, NRL, PPP6C, PPIA, SCO2, MRPL16, ACOT2,
PRPF19, COQ5, ACO2, TRUB1, MICU1, H2AZ1, GTF2A1, CYB5D2, FARSA, ETFA, RPLP0, SPIN2B, TMEM147, SNAPC2, UROS, C1QBP, TLE6, CDR2L, ALKBH5, DCTPP1, DNAL4, SLAIN1, SMKR1, ACTL6A, GTF2E2,
NAA38, CCT3, GOT1, MAGEA2, CCDC126, PIMREG, UQCRFS1, ARF3, RMI1, PEX5, RAB5C, TOR2A, ACTR5, ENTR1, MPP2, GAMT, TMEM250, SEPHS2, XPO7, UQCC4, MRPL41, REPIN1, PEX11G, EEF1A2, F12
